Organism: Homo sapiens
Source: miEAA, NPInter mature

microRNAs (62):
hsa-miR-1-3p, hsa-miR-1244, hsa-miR-1252-5p, hsa-miR-1265, hsa-miR-1284, hsa-miR-1303, hsa-miR-1323, hsa-miR-142-3p, hsa-miR-143-3p, hsa-miR-145-3p, hsa-miR-17-3p, hsa-miR-186-3p, hsa-miR-196a-3p, hsa-miR-196b-3p, hsa-miR-203a-3p, hsa-miR-206, hsa-miR-2110, hsa-miR-25-3p, hsa-miR-3121-3p, hsa-miR-3123, hsa-miR-3125, hsa-miR-3133, hsa-miR-3150a-3p, hsa-miR-3153, hsa-miR-3154,
hsa-miR-3165, hsa-miR-3179, hsa-miR-3190-5p, hsa-miR-32-3p, hsa-miR-3202, hsa-miR-325, hsa-miR-338-3p, hsa-miR-340-3p, hsa-miR-363-3p, hsa-miR-367-3p, hsa-miR-4251, hsa-miR-4263, hsa-miR-4271, hsa-miR-4278, hsa-miR-4325, hsa-miR-4328, hsa-miR-488-3p, hsa-miR-491-3p, hsa-miR-493-3p, hsa-miR-510-5p, hsa-miR-539-5p, hsa-miR-548a-3p, hsa-miR-548a-5p, hsa-miR-548e-3p, hsa-miR-548f-3p,
hsa-miR-548i, hsa-miR-548o-3p, hsa-miR-548x-3p, hsa-miR-568, hsa-miR-570-3p, hsa-miR-576-3p, hsa-miR-577, hsa-miR-580-3p, hsa-miR-613, hsa-miR-625-3p, hsa-miR-92a-1-5p, hsa-miR-92b-3p

microRNA set: SUMO2
